Organism: Rattus norvegicus
Source: Rat Genome Database disease ontology annotations
Evidence codes: ISO sequence orthology; ISS sequence or structural similarity

Genes annotated directly (3):
- Gaa (alpha glucosidase): ISO from ClinVar PMID:10189220; ISO from CTD PMID:11328962; ISO from ClinVar PMID:26946079; 6 more
- Pik3ca (phosphatidylinositol-4,5-bisphosphate 3-kinase, catalytic subunit alpha): ISO from ClinVar PMID:15016963
- Tnnt2 (troponin T2, cardiac type): ISO from CTD PMID:26787432

Disease: glycogen storage disease II
A glycogen storage disease characterized by cardiomyopathy and muscular hypotonia are the cardinal features.
Identifier: DOID:2752
Synonyms: acid alpha-glucosidase deficiency; acid maltase deficiencies; acid maltase deficiency; acid maltase deficiency disease; Adult Glycogen Storage Disease Type II; alpha-1,4-glucosidase deficiencies
Parent terms: is a autosomal recessive disease; is a glycogen storage disease; is a Lysosomal Storage Diseases, Nervous System
Child terms with annotated genes: Cardiac Form of Generalized Glycogenosis (1); Pompe disease, late-onset (1); Pompe disease, infantile-onset (1)
